Organism: Homo sapiens
Source: miEAA, miRPathDB GO Molecular function mature

microRNAs (11):
- hsa-miR-1238-5p
- hsa-miR-185-3p
- hsa-miR-3659
- hsa-miR-4675
- hsa-miR-4723-5p
- hsa-miR-4741
- hsa-miR-4758-5p
- hsa-miR-6732-5p
- hsa-miR-6870-5p
- hsa-miR-7111-5p
- hsa-miR-7154-3p

microRNA set: thyroid hormone binding
